UBTFL1 (Homo sapiens): relations recorded in curated interaction databases

UBTFL1 interacts with BEND3 (IntAct/BioGRID) [PMID 32296183]; C3orf36 (IntAct/BioGRID) [PMID 32296183]; CCDC136 (BioGRID) [PMID 32296183]; CDR2 (IntAct/BioGRID) [PMID 32296183]; DDIT4L (IntAct/BioGRID) [PMID 32296183]; FSD2 (IntAct/BioGRID) [PMID 32296183]; GOLGA2 (IntAct/BioGRID) [PMID 32296183]; GOLGA6L9 (IntAct/BioGRID) [PMID 32296183]; LBX1 (IntAct/BioGRID) [PMID 32296183]; LDOC1 (IntAct/BioGRID) [PMID 32296183]; LHX2 (IntAct/BioGRID) [PMID 32296183]; LHX3 (IntAct/BioGRID) [PMID 32296183]; LHX9 (IntAct/BioGRID) [PMID 32296183]; MTUS2 (IntAct/BioGRID) [PMID 32296183]; NACC1 (IntAct/BioGRID) [PMID 32296183]; NOTO (IntAct/BioGRID) [PMID 32296183]; OR4F16 (IntAct/BioGRID) [PMID 32296183]; OR4F29 (IntAct/BioGRID) [PMID 32296183]; OR4F3 (IntAct/BioGRID) [PMID 32296183]; OR5AS1 (IntAct/BioGRID) [PMID 32296183]; PBX4 (IntAct/BioGRID) [PMID 32296183]; PUF60 (IntAct/BioGRID) [PMID 32296183]; RABEP1 (IntAct/BioGRID) [PMID 32296183]; RUNDC3A (IntAct/BioGRID) [PMID 32296183]; STX1A (IntAct/BioGRID) [PMID 32296183].
UBTFL1 interacts with TAX1BP1 (IntAct/BioGRID) [PMID 32296183]; TFIP11 (IntAct/BioGRID) [PMID 32296183]; ZBTB7B (IntAct/BioGRID) [PMID 32296183]; ZCCHC9 (BioGRID) [PMID 32296183]; ZNF558 (IntAct/BioGRID) [PMID 32296183].